Organism: Homo sapiens
Source: KEA3, STRING.bind library
Content: physical partners from STRING

Interacting proteins (111):
- FLRT2 (fibronectin leucine rich transmembrane protein 2)
- UBBP4 (ubiquitin B pseudogene 4)
- PRKCA (protein kinase C alpha)
- PIK3R1 (phosphoinositide-3-kinase regulatory subunit 1)
- FYN (FYN proto-oncogene, Src family tyrosine kinase)
- FGF3 (fibroblast growth factor 3)
- EPN3 (epsin 3)
- ERBB3 (erb-b2 receptor tyrosine kinase 3)
- FGF17 (fibroblast growth factor 17)
- GFRA3 (GDNF family receptor alpha 3)
- CBLC (Cbl proto-oncogene C)
- PLCG1 (phospholipase C gamma 1)
- IRS2 (insulin receptor substrate 2)
- LCT (lactase)
- UBC (ubiquitin C)
- SOS2 (SOS Ras/Rho guanine nucleotide exchange factor 2)
- GAS1 (growth arrest specific 1)
- VEGFC (vascular endothelial growth factor C)
- NCK2 (NCK adaptor protein 2)
- PDGFA (platelet derived growth factor subunit A)
- PTPRQ (protein tyrosine phosphatase receptor type Q)
- SHC3 (SHC adaptor protein 3)
- FGF18 (fibroblast growth factor 18)
- SHC1 (SHC adaptor protein 1)
- PTK2B (protein tyrosine kinase 2 beta)
- EGFR (epidermal growth factor receptor)
- CBL (Cbl proto-oncogene)
- ARTN (artemin)
- RAP1GAP (RAP1 GTPase activating protein)
- DOK5 (docking protein 5)
- DOK1 (docking protein 1)
- FRS2 (fibroblast growth factor receptor substrate 2)
- LRRK2 (leucine rich repeat kinase 2)
- FRS3 (fibroblast growth factor receptor substrate 3)
- FGF19 (fibroblast growth factor 19)
- FGF8 (fibroblast growth factor 8)
- PTK2 (protein tyrosine kinase 2)
- NRP1 (neuropilin 1)
- MAPK11 (mitogen-activated protein kinase 11)
- YES1 (YES proto-oncogene 1, Src family tyrosine kinase)
- ERBB2 (erb-b2 receptor tyrosine kinase 2)
- FGF6 (fibroblast growth factor 6)
- SHC2 (SHC adaptor protein 2)
- PIK3CD (phosphatidylinositol-4,5-bisphosphate 3-kinase catalytic subunit delta)
- FGF1 (fibroblast growth factor 1)
- SRC (SRC proto-oncogene, non-receptor tyrosine kinase)
- EPN2 (epsin 2)
- IRS1 (insulin receptor substrate 1)
- NCK1 (NCK adaptor protein 1)
- GFRA4 (GDNF family receptor alpha 4)
- CBLB (Cbl proto-oncogene B)
- PLCG2 (phospholipase C gamma 2)
- PIK3R3 (phosphoinositide-3-kinase regulatory subunit 3)
- DOK6 (docking protein 6)
- PSPN (persephin)
- FGF10 (fibroblast growth factor 10)
- FRK (fyn related Src family tyrosine kinase)
- FGF20 (fibroblast growth factor 20)
- GRB2 (growth factor receptor bound protein 2)
- LCTL (lactase like)
- FLRT3 (fibronectin leucine rich transmembrane protein 3)
- CASP9 (caspase 9)
- NRTN (neurturin)
- RPS27A (ribosomal protein S27a)
- ENTHD1 (ENTH domain containing 1)
- LRRK1 (leucine rich repeat kinase 1)
- FGF23 (fibroblast growth factor 23)
- GAB2 (GRB2 associated binding protein 2)
- PDLIM7 (PDZ and LIM domain 7)
- FGF5 (fibroblast growth factor 5)
- PIK3R2 (phosphoinositide-3-kinase regulatory subunit 2)
- PDGFB (platelet derived growth factor subunit B)
- FGF22 (fibroblast growth factor 22)
- FGF9 (fibroblast growth factor 9)
- SOS1 (SOS Ras/Rac guanine nucleotide exchange factor 1)
- CD2AP (CD2 associated protein)
- PTPN11 (protein tyrosine phosphatase non-receptor type 11)
- DOK3 (docking protein 3)
- KL (klotho)
- MAPK1 (mitogen-activated protein kinase 1)
- FGF4 (fibroblast growth factor 4)
- ERBB4 (erb-b2 receptor tyrosine kinase 4)
- RASA1 (RAS p21 protein activator 1)
- UBB (ubiquitin B)
- AIP (AHR interacting HSP90 co-chaperone)
- FGF2 (fibroblast growth factor 2)
- KLB (klotho beta)
- GRAP (GRB2 related adaptor protein)
- MAPK3 (mitogen-activated protein kinase 3)
- SHC4 (SHC adaptor protein 4)
- NCOA4 (nuclear receptor coactivator 4)
- GRAP2 (GRB2 related adaptor protein 2)
- LHX3 (LIM homeobox 3)
- GFRA2 (GDNF family receptor alpha 2)
- GRB7 (growth factor receptor bound protein 7)
- GFRA1 (GDNF family receptor alpha 1)
- MAPK7 (mitogen-activated protein kinase 7)
- GDNF (glial cell derived neurotrophic factor)
- GRB10 (growth factor receptor bound protein 10)
- GAB1 (GRB2 associated binding protein 1)
- VEGFA (vascular endothelial growth factor A)
- PIK3CB (phosphatidylinositol-4,5-bisphosphate 3-kinase catalytic subunit beta)
- DOK2 (docking protein 2)
- PIK3CA (phosphatidylinositol-4,5-bisphosphate 3-kinase catalytic subunit alpha)
- FGF16 (fibroblast growth factor 16)
- EPN1 (epsin 1)
- GRAPL (GRB2 related adaptor protein like)
- DOK4 (docking protein 4)
- ANOS1 (anosmin 1)
- CCDC6 (coiled-coil domain containing 6)
- FGF7 (fibroblast growth factor 7)

Kinase: RET (ret proto-oncogene)
